cAMP-dependent protein kinase inhibitor activity
Saccharomyces cerevisiae S288C, Gene Ontology annotations

Binds to and stops, prevents or reduces the activity of a cAMP-dependent protein kinase.

Identifier: GO:0004862
Parent terms: is a cAMP-dependent protein kinase regulator activity; is a protein serine/threonine kinase inhibitor activity
Aspect: molecular function
Evidence codes: IBA biological aspect of ancestor; IDA direct assay; IGI genetic interaction; IMP mutant phenotype

Genes annotated directly (3):
- GPB1 (Gpb1p): enables, IGI with GPB2 PMID:16278446; IGI with GPB2 PMID:16924114; IGI with BCY1 PMID:16924114; IGI with TPK3 PMID:16924114; 3 more
- BCY1 (cAMP-dependent protein kinase regulatory subunit BCY1): enables, IDA PMID:3037314; IMP PMID:6292221; IBA
- GPB2 (Gpb2p): enables, IGI with GPB1 PMID:16278446; IGI with BCY1 PMID:16924114; IGI with TPK3 PMID:16924114; IGI with TPK1 PMID:16924114; 3 more
